Organism: Gallus gallus
Source: Gene Ontology annotations
Aspect: biological process
Evidence codes: IEA electronic annotation; IMP mutant phenotype

Genes annotated directly (4):
- A0A8V0YYW8: involved in, IEA
- CD34 (CD34 molecule): involved in, IEA
- MYOG (myogenin): involved in, IMP (occurs in tendon cell; results in commitment to myoblast) PMID:22510437
- SOX9 (SRY-box 9): involved in, IMP (occurs in tendon cell; results in commitment to chondrocyte) PMID:22510437

GO term: transdifferentiation
The conversion of a differentiated cell of one fate into a differentiated cell of another fate without first undergoing cell division or reversion to a more primitive or stem cell-like fate.
Identifier: GO:0060290
Parent terms: is a cell differentiation
